Organism: Escherichia coli K-12
Source: Gene Ontology annotations
Aspect: biological process
Evidence codes: IEA electronic annotation

Genes annotated directly (3):
- mreB (dynamic cytoskeletal protein MreB): involved in, IEA
- glmU (fused N-acetylglucosamine-1-phosphate uridyltransferase and glucosamine-1-phosphate acetyltransferase): involved in, IEA
- minC (Z-ring positioning protein MinC): involved in, IEA

GO term: cell morphogenesis
The developmental process in which the size or shape of a cell is generated and organized.
Identifier: GO:0000902
Synonyms: cellular morphogenesis
Parent terms: is a anatomical structure morphogenesis
